Organism: Homo sapiens
Source: miEAA, GO Annotations indirect mature

microRNAs (32):
hsa-miR-1182 hsa-miR-1207-5p hsa-miR-1226-3p hsa-miR-1255a hsa-miR-1255b-5p hsa-miR-1266-5p hsa-miR-138-5p hsa-miR-143-3p hsa-miR-181a-5p hsa-miR-193b-3p hsa-miR-197-3p hsa-miR-3064-5p hsa-miR-3161 hsa-miR-335-5p hsa-miR-346 hsa-miR-3605-5p hsa-miR-3620-3p hsa-miR-3682-3p hsa-miR-422a hsa-miR-4323 hsa-miR-4712-3p hsa-miR-4733-3p hsa-miR-4758-3p hsa-miR-4770 hsa-miR-498-5p
hsa-miR-512-5p hsa-miR-532-5p hsa-miR-6088 hsa-miR-6740-3p hsa-miR-6760-3p hsa-miR-6776-3p hsa-miR-7112-3p

microRNA set: RNA-templated DNA biosynthetic process (GO:0006278)
